Phenotype: fear response
Species: Danio rerio
Database: ZFIN single-gene phenotypes, by affected structure or process
Description: The response of an organism to a perceived external threat.
Identifier: GO:0042596
Synonyms: physiological fear response
Parent terms: is a multicellular organismal response to stress
Child terms with annotated genes: behavioral fear response (10)
Aspect: biological process

Genes whose perturbation gives this phenotype (2):
- minar1 (membrane integral NOTCH2 associated receptor 1): (process quality) minar1<zf3113/zf3113> (AB) ZDB-PUB-180807-8
- ntrk2b (neurotrophic tyrosine kinase, receptor, type 2b): (increased process quality) ntrk2b<sa13660/sa13660> ZDB-PUB-190216-5

Further genes annotated to more specific terms (10):
- znf536 (zinc finger protein 536)
- tafa2
- vrk1 (VRK serine/threonine kinase 1)
- fcsk (fucose kinase)
- katnal2 (katanin p60 subunit A like 2)
- lrrtm4l1 (leucine rich repeat transmembrane neuronal 4 like 1)
- pank2 (pantothenate kinase 2)
- dhcr7 (7-dehydrocholesterol reductase)
- th (tyrosine hydroxylase)
- npy (neuropeptide Y)
